microRNA set: developmental induction (GO:0031128)
Species: Mus musculus
Database: miEAA, GO Annotations indirect mature

microRNAs (1):
mmu-miR-5110
